microRNA set: Sec14l1
Species: Mus musculus
Database: miEAA, miRTarBase mature

microRNAs (2):
- mmu-let-7b-5p
- mmu-miR-149-5p
